GO term: protein-cysteine S-palmitoyltransferase activity
Species: Arabidopsis thaliana
Database: Gene Ontology annotations
Description: Catalysis of the transfer of a palmitoyl (systematic name, hexadecanoyl) group to a sulfur atom on the cysteine of a protein molecule, in the reaction hexadecanoyl-CoA + L-cysteinyl-[protein] = CoA + S-hexadecanoyl-L-cysteinyl-[protein].
Identifier: GO:0019706
Parent terms: is a palmitoyltransferase activity; is a protein-cysteine S-acyltransferase activity
Aspect: molecular function
Evidence codes: IBA biological aspect of ancestor; IEA electronic annotation

Genes annotated directly (2):
- AT2G14255 (Ankyrin repeat family protein with DHHC zinc finger domain-containing protein): enables, IEA
- TIP1 (Ankyrin repeat family protein with DHHC zinc finger domain-containing protein): enables, IEA

Genes annotated directly: enables, IEA; IBA (22):
AT1G69420, AT2G33640, AT2G40990, AT3G04970, AT3G09320, AT3G18620, AT3G22180, AT3G26935, AT3G48760, AT3G51390, AT3G56920, AT3G56930, AT3G60800, AT4G00840, AT4G01730, AT4G15080, AT4G22750, AT4G24630, AT5G04270, AT5G05070, AT5G41060, AT5G50020
